GO term: renal system process
Species: Rattus norvegicus
Database: Gene Ontology annotations
Description: An organ system process carried out by any of the organs or tissues of the renal system. The renal system maintains fluid balance, and contributes to electrolyte balance, acid/base balance, and disposal of nitrogenous waste products. In humans, the renal system comprises a pair of kidneys, a pair of ureters, urinary bladder, urethra, sphincter muscle and associated blood vessels; in other species, the renal system may comprise related structures (e.g., nephrocytes and malpighian tubules in Drosophila).
Identifier: GO:0003014
Synonyms: excretory system process
Parent terms: is a system process
Child terms with annotated genes: renal system process involved in regulation of systemic arterial blood pressure (11); renal water homeostasis (18); renal sodium ion transport (18); renal water transport (12); regulation of urine volume (30); micturition (16); renal absorption (53); renal filtration (24); renal tubular secretion (15)
Aspect: biological process
Evidence codes: IBA biological aspect of ancestor; IEA electronic annotation; ISO sequence orthology; ISS sequence or structural similarity

Genes annotated directly (5):
- Agt (angiotensinogen): involved in, ISO
- Clcn5 (Cl-/H+ antiporter 5): involved in, IBA; IEA; ISO
- Lgmn (legumain): involved in, ISS; ISO
- Prkrip1 (PRKR interacting protein 1): involved in, IEA; ISO
- Slc4a5 (solute carrier family 4 member 5): acts upstream of or within, ISO | involved in, IBA

Genes annotated directly: acts upstream of or within, ISO (8):
Bcl2 Bcr Bmp4 Oit3 Pkn1 Rrm2b Scnn1b Slc25a23

Genes annotated directly: involved in, IEA (4):
- Ptger3 (prostaglandin E receptor 3)
- Slc5a2 (solute carrier family 5 member 2)
- Ednra (endothelin receptor type A)
- Ednrb (endothelin receptor type B)

Further genes annotated to more specific terms (121):
- Abcg2 (ATP binding cassette subfamily G member 2)
- Abcg3l3 (ATP-binding cassette, subfamily G (WHITE), member 3-like 3)
- Adcy6 (adenylate cyclase 6)
- Adgrf4 (adhesion G protein-coupled receptor F4)
- Adgrf5 (adhesion G protein-coupled receptor F5)
- Adm (adrenomedullin)
- Adm2 (adrenomedullin 2)
- Adora2a (adenosine A2a receptor)
- Adrb1 (adrenoceptor beta 1)
- Adrb2 (adrenoceptor beta 2)
- Agtr1a (angiotensin II receptor, type 1a)
- Agtr1b (angiotensin II receptor, type 1b)
- Agtr2 (angiotensin II receptor, type 2)
- Akap11 (A-kinase anchoring protein 11)
- Akr1b1 (aldo-keto reductase family 1 member B1)
- Amn (amnion associated transmembrane protein)
- Ang2 (angiogenin, ribonuclease A family, member 2)
- Aqp1 (aquaporin 1)
- Aqp2 (aquaporin 2)
- Aqp3 (aquaporin 3 (Gill blood group))
- Aqp4 (aquaporin 4)
- Aqp6 (aquaporin 6)
- Aqp7 (aquaporin 7)
- Atp6v0a4 (ATPase H+ transporting V0 subunit a4)
- Atp6v1b1 (ATPase H+ transporting V1 subunit B1)
- Avp (arginine vasopressin)
- Avpr1a (arginine vasopressin receptor 1A)
- Avpr2 (arginine vasopressin receptor 2)
- Bdkrb1 (bradykinin receptor B1)
- Btc (betacellulin)
- Cacna1c (calcium voltage-gated channel subunit alpha1 C)
- Cd2ap (CD2-associated protein)
- Cd34 (CD34 molecule)
- Chrna3 (cholinergic receptor nicotinic alpha 3 subunit)
- Chrna7 (cholinergic receptor nicotinic alpha 7 subunit)
- Chrnb2 (cholinergic receptor nicotinic beta 2 subunit)
- Chrnb4 (cholinergic receptor nicotinic beta 4 subunit)
- Clcnka (chloride voltage-gated channel Ka)
- Clcnkb (chloride voltage-gated channel Kb)
- Cldn16 (claudin 16)
- Cldn19 (claudin 19)
- Cldn4 (claudin 4)
- Cln3 (CLN3 lysosomal/endosomal transmembrane protein, battenin)
- Comt (catechol-O-methyltransferase)
- Ctns (cystinosin, lysosomal cystine transporter)
- Dab2 (DAB adaptor protein 2)
- Drd2 (dopamine receptor D2)
- Edn1 (endothelin 1)
- Fabp1 (fatty acid binding protein 1)
- Gja5 (gap junction protein, alpha 5)
- Gnai2 (G protein subunit alpha i2)
- Gnas (GNAS complex locus)
- Gsn (gelsolin)
- Guca2b (guanylate cyclase activator 2B)
- Has2 (hyaluronan synthase 2)
- Hbb-b1 (hemoglobin, beta adult major chain)
- Hnf1a (HNF1 homeobox A)
- Hyal2 (hyaluronidase 2)
- Inpp5k (inositol polyphosphate-5-phosphatase K)
- Itga3 (integrin subunit alpha 3)
- Jchain (joining chain of multimeric IgA and IgM)
- Kcnj1 (potassium inwardly-rectifying channel, subfamily J, member 1)
- Kcnma1 (potassium calcium-activated channel subfamily M alpha 1)
- Kcnq1 (potassium voltage-gated channel subfamily Q member 1)
- Kirrel1 (kirre like nephrin family adhesion molecule 1)
- Klhl3 (kelch-like family member 3)
- Maged2 (MAGE family member D2)
- Magi2 (membrane associated guanylate kinase, WW and PDZ domain containing 2)
- Mcam (melanoma cell adhesion molecule)
- Myo1e (myosin IE)
- Nherf1 (NHERF family PDZ scaffold protein 1)
- Nphs1 (NPHS1 adhesion molecule, nephrin)
- Nppb (natriuretic peptide B)
- Npr3 (natriuretic peptide receptor 3)
- Nr3c2 (nuclear receptor subfamily 3, group C, member 2)
- Oprl1 (opioid related nociceptin receptor 1)
- Oxsr1 (oxidative stress responsive kinase 1)
- Oxt (oxytocin/neurophysin I prepropeptide)
- Pcsk5 (proprotein convertase subtilisin/kexin type 5)
- Pgr (progesterone receptor)
- Piezo2 (piezo-type mechanosensitive ion channel component 2)
- Podxl (podocalyxin-like)
- Ppp3ca (protein phosphatase 3 catalytic subunit alpha)
- Prkaca (protein kinase cAMP-activated catalytic subunit alpha)
- Psap (prosaposin)
- Ptger1 (prostaglandin E receptor 1)
- Ptger2 (prostaglandin E receptor 2)
- Ptger4 (prostaglandin E receptor 4)
- Pth (parathyroid hormone)
- Pth1r (parathyroid hormone 1 receptor)
- Ren (renin)
- Rhpn1 (rhophilin, Rho GTPase binding protein 1)
- Rhpn2 (rhophilin, Rho GTPase binding protein 2)
- Scn11a (sodium voltage-gated channel alpha subunit 11)
- Sctr (secretin receptor)
- Slc12a1 (solute carrier family 12 member 1)
- Slc12a3 (solute carrier family 12 member 3)
- Slc15a2 (solute carrier family 15 member 2)
- Slc22a12 (solute carrier family 22 member 12)
- Slc22a6 (solute carrier family 22 member 6)
- Slc4a1 (solute carrier family 4 member 1 (Diego blood group))
- Slc5a1 (solute carrier family 5 member 1)
- Slc5a4 (solute carrier family 5 member 4)
- Slc5a4b (solute carrier family 5 (neutral amino acid transporters, system A), member 4b)
- Slc6a18 (solute carrier family 6 member 18)
- Stk39 (serine threonine kinase 39)
- Sucnr1 (succinate receptor 1)
- Sulf1 (sulfatase 1)
- Sulf2 (sulfatase 2)
- Tacr1 (tachykinin receptor 1)
- Tbc1d8b (TBC1 domain family member 8B)
- Tmem63c (transmembrane protein 63c)
- Trpv1 (transient receptor potential cation channel, subfamily V, member 1)
- Trpv5 (transient receptor potential cation channel, subfamily V, member 5)
- Umod (uromodulin)
- Uts2 (urotensin 2)
- Uts2r (urotensin 2 receptor)
- Wfs1 (wolframin ER transmembrane glycoprotein)
- Wnk3 (WNK lysine deficient protein kinase 3)
- Wnk4 (WNK lysine deficient protein kinase 4)
- Xpnpep3 (X-prolyl aminopeptidase 3)
